GO term: NK T cell differentiation
Species: Xenopus tropicalis
Database: Gene Ontology annotations
Description: The process in which a precursor cell type acquires the specialized features of a NK T cell.
Identifier: GO:0001865
Synonyms: natural killer T cell differentiation; natural T cell differentiation; NK T lymphocyte differentiation; NK T-cell differentiation; NK T-lymphocyte differentiation; NKT cell differentiation
Parent terms: is a alpha-beta T cell differentiation
Aspect: biological process
Evidence codes: IBA biological aspect of ancestor

Genes annotated directly (1):
- itk (IL2-inducible T cell kinase): involved in, IBA
